serine-type endopeptidase inhibitor activity
Xenopus tropicalis, Gene Ontology annotations

Binds to and stops, prevents or reduces the activity of a serine-type endopeptidase.

Identifier: GO:0004867
Parent terms: is a endopeptidase inhibitor activity
Aspect: molecular function
Evidence codes: IBA biological aspect of ancestor; IEA electronic annotation

Genes annotated directly: enables, IEA; IBA (24):
- agt (angiotensinogen)
- ambp (alpha-1-microglobulin/bikunin precursor)
- LOC105948230 (alpha-1-antitrypsin)
- serpina1 (serpin peptidase inhibitor, clade A (alpha-1 antiproteinase, antitrypsin), member 1)
- serpina10 (serpin peptidase inhibitor, clade A (alpha-1 antiproteinase, antitrypsin), member 10)
- serpina3 (serpin peptidase inhibitor, clade A (alpha-1 antiproteinase, antitrypsin), member 3)
- serpina3k (serine (or cysteine) proteinase inhibitor, clade A, member 3K)
- serpina3m (serine (or cysteine) peptidase inhibitor, clade A, member 3M)
- serpinb10 (serpin peptidase inhibitor, clade B (ovalbumin), member 10)
- serpinb11 (serpin peptidase inhibitor, clade B (ovalbumin), member 11)
- serpinb4 (serpin peptidase inhibitor, clade B (ovalbumin), member 4)
- serpinb5 (serpin peptidase inhibitor, clade B (ovalbumin), member 5)
- serpinb6 (serpin family B member 6)
- serpinc1 (serpin peptidase inhibitor, clade C (antithrombin), member 1)
- serpine1 (serpin peptidase inhibitor, clade E (nexin, plasminogen activator inhibitor type 1), member 1)
- serpine2 (serpin peptidase inhibitor, clade E (nexin, plasminogen activator inhibitor type 1), member 2)
- serpine3 (serpin peptidase inhibitor, clade E (nexin, plasminogen activator inhibitor type 1), member 3)
- serpinf1 (serpin peptidase inhibitor, clade F (alpha-2 antiplasmin, pigment epithelium derived factor), member 1)
- serpinf2 (serpin peptidase inhibitor, clade F (alpha-2 antiplasmin, pigment epithelium derived factor), member 2)
- serpinh1 (serpin peptidase inhibitor, clade H (heat shock protein 47), member 1, (collagen binding protein 1))
- serpini1 (serpin family I member 1)
- spint1 (serine peptidase inhibitor, Kunitz type 1)
- spint2 (serine peptidase inhibitor, Kunitz type, 2)
- tfpi2 (tissue factor pathway inhibitor 2)

Genes annotated directly: enables, IEA (21):
aplp2, app, col28a1, col6a3, col6a5, col7a1, crim1, itih2, itih3, itih5, itih6, LOC100485348, LOC100488834, LOC100490088, LOC101732997, LOC116406470, papln, serpinb1, serpind1, serpini2, spink2

Genes annotated directly: enables, IBA (4):
- rundc3a (RUN domain containing 3A)
- LOC100494615 (ovomucoid)
- LOC116410826
- LOC116410827 (whey acidic protein-like)
